Gene list: MRPL18
Species: Homo sapiens
Database: Enrichr library BioPlex 2017
Set type: proteins that physically interact with the named protein or belong to its complex
Resource: http://bioplex.hms.harvard.edu/

Genes (10):
RPS8, MRPL47, MRPL39, MRPL38, MRPL50, MRPL41, MRPL42, MRPL10, MRPS30, MRPL4
